# D-glyceric aciduria

Organism: Drosophila melanogaster
Source: Alliance of Genome Resources disease annotations
Evidence codes: IEA electronic annotation

An inherited metabolic disorder characterized by impaired serine and fructose metabolism resulting in elevated excretion of D-glyceric acid that has material basis in homozygous or compound heterozygous mutation in the GLYCTK gene on chromosome 3p21.2.

Associated genes (1):
- CG9886 (uncharacterized protein): implicated via orthology, IEA based on GLYCTK (Hsa)

Identifier: DOID:0111626
Synonyms: deficiency of glycerate kinase; D-glycerate kinase deficiency; D-Glyceric Acidemia; D-Glycericacidemia; glycerate kinase deficiency; GLYCTK-RELATED CONDITION
Parent terms: is a autosomal recessive disease; is a carbohydrate metabolic disorder
